Organism: Homo sapiens
Source: Probes & Drugs

Targets (42):
- ABCB1 (ATP binding cassette subfamily B member 1): cellular pActivity 4.58
- ABCB11 (ATP binding cassette subfamily B member 11): biochemical pActivity 4.61; cellular pActivity 4.61
- ABCC2 (ATP binding cassette subfamily C member 2): cellular pActivity 4.6
- ACHE (acetylcholinesterase (Yt blood group)): biochemical pActivity 5.75
- ADORA3 (adenosine A3 receptor): biochemical pActivity 5.06
- ADRA1A (adrenoceptor alpha 1A): cellular pActivity 4.74
- ADRA2B (adrenoceptor alpha 2B): biochemical pActivity 4.57
- ADRA2C (adrenoceptor alpha 2C): biochemical pActivity 4.8
- ADRB3 (adrenoceptor beta 3): biochemical pActivity 5.33
- AGTR1 (angiotensin II receptor type 1): biochemical pActivity 4.67
- AMPC: biochemical pActivity 4.45
- AR (androgen receptor): biochemical pActivity 4.74
- BCHE (butyrylcholinesterase): biochemical pActivity 5.71
- CHRM1 (cholinergic receptor muscarinic 1): cellular pActivity 4.96
- CYP2C8 (cytochrome P450 family 2 subfamily C member 8): biochemical pActivity 5.43
- DRD1 (dopamine receptor D1): biochemical pActivity 4.83; cellular pActivity 5.75
- DRD3 (dopamine receptor D3): biochemical pActivity 4.79
- FTL (ferritin light chain): biochemical pActivity 4.45
- GABRA1 (gamma-aminobutyric acid type A receptor subunit alpha1): cellular pActivity 4.92
- GABRA2 (gamma-aminobutyric acid type A receptor subunit alpha2): cellular pActivity 4.92
- GABRB2 (gamma-aminobutyric acid type A receptor subunit beta2): cellular pActivity 4.92
- GABRG2 (gamma-aminobutyric acid type A receptor subunit gamma2): cellular pActivity 4.92
- HDAC2 (histone deacetylase 2): inhibitor
- HMGCR (3-hydroxy-3-methylglutaryl-CoA reductase): competitive inhibitor, inhibitor; biochemical pActivity 7.94; drug target
- HTR2A (5-hydroxytryptamine receptor 2A): cellular pActivity 5.64
- HTR2B (5-hydroxytryptamine receptor 2B): cellular pActivity 5.42
- ITGAL (integrin subunit alpha L): negative allosteric modulator
- NR1H4 (nuclear receptor subfamily 1 group H member 4): biochemical pActivity 5.47
- NR1I2 (nuclear receptor subfamily 1 group I member 2): biochemical pActivity 5.54
- NR1I3 (nuclear receptor subfamily 1 group I member 3): biochemical pActivity 6.24
- NR3C1 (nuclear receptor subfamily 3 group C member 1): biochemical pActivity 4.67
- NR4A2 (nuclear receptor subfamily 4 group A member 2): biochemical pActivity 5.29
- OPRK1 (opioid receptor kappa 1): biochemical pActivity 4.97
- OPRM1 (opioid receptor mu 1): biochemical pActivity 4.75
- PDE4D (phosphodiesterase 4D): biochemical pActivity 4.64
- PGR (progesterone receptor): biochemical pActivity 4.93
- PTGS1 (prostaglandin-endoperoxide synthase 1): biochemical pActivity 5.3
- PTGS2 (prostaglandin-endoperoxide synthase 2): biochemical pActivity 4.79
- SLC6A2 (solute carrier family 6 member 2): biochemical pActivity 4.88
- SLC6A3 (solute carrier family 6 member 3): biochemical pActivity 5.03
- SLCO1B1 (solute carrier organic anion transporter family member 1B1): cellular pActivity 5.12
- TBXA2R (thromboxane A2 receptor): biochemical pActivity 4.8; cellular pActivity 5.27

Compound: SIMVASTATIN
